JUN H1-hESC hg19
Homo sapiens, Enrichr library ENCODE TF ChIP-seq 2015

Set type: target genes near binding peaks of a transcription factor in ChIP experiments
Resource: http://genome.ucsc.edu/ENCODE/downloads.html

Genes (2000):
AAR2 AARS1 ABCA17P ABCC10 ABHD13 ABHD17B ABHD5 ABI2 ABRAXAS2 ACAD10 ACAD9 ACADSB ACADVL ACAP2 ACBD6 ACD ACE ACIN1 ACKR3 ACOT8 ACOXL ACP1 ACP2 ACTL6B ADAMTS6
ADAMTS9-AS2 ADAT2 ADD3 ADGRF2P ADGRL4 ADHFE1 ADK ADNP2 ADORA2B AFMID AGBL2 AGPAT4 AHCY AHCYL1 AHI1 AHI1-DT AKIRIN1 AKR1B1 ALAS1 ALCAM ALDH1B1 ALDH2 ALDOA ALG1 ALG3
ALG8 ALKBH2 ALS2 ALX1 AMD1 AMIGO3 AMN1 AMOTL2 ANAPC10 ANAPC13 ANKIB1 ANKRA2 ANKRD1 ANKRD18DP ANKRD26 ANKRD30BL ANKRD31 ANKRD34A ANKRD40 ANKRD46 ANO8 ANTXR2 ANXA2 AOPEP AP1G2
AP1M1 AP1S3 AP2B1 AP3B1 AP3M1 AP4B1 APBB3 APC2 APEH APLF APOBEC3B APTX AQR ARF1 ARF5 ARFGAP2 ARFIP1 ARFIP2 ARFRP1 ARG2 ARHGEF16 ARIH2 ARL4A ARL6IP1 ARL6IP5
ARMC6 ARMC9 ARMH3 ARPC1A ARPC5L ART5 ASB3 ASB6 ASCC3 ASF1A ASPHD1 ATF1 ATG10 ATG16L1 ATG2B ATG5 ATG7 ATL1 ATM ATOSA ATP13A1 ATP2A2 ATP2B4 ATP5MC1 ATP5ME
ATP5PD ATP6V0E1 ATR ATXN2 AUP1 AURKAIP1 AVPI1 AZI2 AZIN1 B3GAT3 B4GALT7 BABAM1 BACC1 BACE2 BACH2 BANF1 BAZ1B BBS1 BBS2 BBS4 BBS7 BBX BCAT2 BCHE BCL2L13
BCL6 BCRP2 BCS1L BDH2 BDKRB2 BDP1 BEST1 BEX3 BIN3 BIRC2 BIRC3 BKGD BMF BMS1P4 BNIP1 BOD1L1 BOLA1 BPHL BRAP BRCA2 BRF2 BRIX1 BRMS1 BRWD1 BSDC1
BSN-DT BTBD3 BTBD9 BTF3 BTG1 BUD31 BYSL C11orf24 C11orf65 C11orf71 C14orf119 C17orf75 C18ORF21 C18orf32 C19orf73 C1orf115 C1orf35 C1orf52 C1orf74 C1orf94 C1QTNF2 C1S C3orf38 C3orf62 C3orf80
C4orf33 C5orf34 C6orf118 C6orf120 C6orf132 C8orf74 C9orf72 CA12 CAB39 CACUL1 CAD CAGE1 CALD1 CALM2 CALR CAMK1 CAMKMT CAMKV CAMLG CAP1 CAPN5 CAPNS1 CARNMT1 CARS1 CARS2
CASC3 CASP10 CASP2 CASZ1 CATSPERD CATSPERE CAVIN1 CBLN2 CBR4 CBX8 CCAR2 CCDC102B CCDC12 CCDC124 CCDC13 CCDC138 CCDC140 CCDC152 CCDC159 CCDC169 CCDC169-SOHLH2 CCDC174 CCDC25 CCDC28B CCDC34
CCDC47 CCDC83 CCDC86 CCDC88A CCNB1IP1 CCNB2 CCNC CCND1 CCND2 CCNK CCNT2 CCT2 CCT4 CD2AP CD320 CD55 CDADC1 CDC123 CDC14B CDC25B CDC26 CDC37 CDC42 CDC42EP3 CDC42EP4
CDC50B CDC5L CDC7 CDC73 CDCA5 CDH7 CDIP1 CDK10 CDK2AP2 CDK4 CDKN2AIP CDKN2B CELF1 CELF6 CENPE CENPH CENPP CENPU CEP120 CEP135 CEP70 CERS6 CFAP119 CFAP210 CFAP221
CFAP251 CFAP92 CFDP1 CGGBP1 CHCHD5 CHCHD7 CHEK2 CHMP1B CHMP3 CHTOP CIAO1 CIAO3 CIB1 CILK1 CIMIP1 CIP2A CIPC CISD1 CIT CITED2 CKAP2L CKMT2 CLCC1 CLCN1 CLCN3
CLCN6 CLDN1 CLDN4 CLDN6 CLK4 CLN6 CLN8 CLP1 CLSTN3 CLTB CLTC CLU CLVS2 CMTR1 CNDP2 CNN1 CNPPD1 CNTLN CNTN4 CNTROB COA5 COG7 COL5A1 COL6A4P1 COMMD2
COMMD8 COPS2 COPS7B COPZ1 COQ2 COX18 COX8A COXFA4L3 CPEB4 CPPED1 CPSF1 CPSF6 CRB3 CREB3 CREBL2 CRELD1 CRIPT CRK CRNDE CRYGD CSE1L CSNK1D CSTF1 CSTF3 CSTPP1
CTC1 CTNND1 CTSL CTU2 CUL4A CUL4B CUTC CUZD1 CWC25 CXCL14 CXXC4 CYFIP1 CYP2R1 CYP39A1 CYSTM1 DAAM1 DAGLB DAP DBF4 DCAF10 DCAF6 DCHS2 DCP1A DCP1B DCTN2
DCTN5 DCUN1D5 DDAH2 DDB2 DDRGK1 DDX19A DDX25 DDX27 DDX39A DDX5 DDX55 DDX59 DEDD2 DEF6 DELE1 DEMA1 DENND4A DENND5A DEPDC4 DET1 DFFB DHCR7 DHDDS DHRS11 DHRS12
DHRS13 DHRS4L1 DHTKD1 DHX34 DHX36 DHX57 DHX9 DIAPH3 DIS3 DISP3 DKKL1 DLAT DLG4 DLGAP1-AS1 DMAC2 DMAP1 DMXL1 DNAH10 DNAH7 DNAJA1 DNAJA3 DNAJB12 DNAJB2 DNAJB9 DNAJC1
DNAJC11 DNAJC25 DNAJC25-GNG10 DNAJC27 DNAJC27-AS1 DNASE2 DNLZ DNTTIP1 DOCK2 DOCK8 DOLK DONSON DPH6 DPH7 DPP4 DPY19L3 DPY19L4 DRD3 DRG2 DSTN DSTYK DTNA DTWD2 DTYMK DUS1L
DUS2 DUS3L DUS4L DUSP1 DUSP10 DUSP12 DUSP16 DUSP19 DXO DYNC2H1 DYNC2I1 DYRK3 DZIP1L DZIP3 E2F2 E2F6 EAF2 EAPP ECE2 ECH1 ECHDC2 ECI1 EDC3 EDC4 EEF1A1
EEF2 EEPD1 EFHD1 EGR4 EI24 EID1 EID2B EIF1AD EIF2D EIF3D EIF3F EIF3H EIF3J EIF3L EIF4B EIF4E1B EIF4E2 EIF4EBP2 EIF4EBP3 EIF4G1 EIF5B EIPR1 ELAC1 ELF3 ELOVL4
ELP1 ELP2 ELP5 EMC10 EMC6 EMC7 EMD EMG1 EMX2 ENSA ENTPD3-AS1 ENTPD4 ENTPD6 EPB41L4A-AS1 EPB41L5 EPCAM EPG5 EPHA2 EPN1 ERBB2 ERBB3 ERCC6L2-AS1 ERG28 ERGIC3 ERI1
ERICH1 ERLEC1 ERMARD ERP44 ESYT2 ETF1 ETFDH EWSR1 EXD2 EXOC8 EXOSC4 EXOSC9 EXT1 F3 FABP5P3 FADD FADS1 FAM111B FAM131A FAM167A FAM174A FAM220A FAM222B FAM50B FAM53C
FAM76A FANCG FANCI FANCL FAXDC2 FBF1 FBL FBLN2 FBXL18 FBXO22 FBXO30 FBXO34 FBXO38 FBXO40 FBXW8 FCHO2 FEM1B FEM1C FETUB FGD6 FGF1 FGF12 FGF14-IT1 FGF9 FHIP1A
FIBP FIGN FKBP10 FKBP14 FKBP15 FKBP3 FLJ30679 FLJ40852 FLJ43390 FLRT3 FMNL2 FNDC3B FOS FOSL1 FOSL2 FOXA3 FOXK1 FPGT FPGT-TNNI3K FRA10AC1 FSAF1 FSCN1 FSD1L FSIP1 FUCA2
FYCO1 FZD3 GAA GABARAPL1 GABPA GAK GALK2 GALNT9 GALR1 GAS5 GBE1 GCLM GDAP1 GDAP1L1 GDPD1 GEM GEMIN7 GEN1 GFM2 GFOD1 GGACT GHR GIN1 GLB1L GLOD4
GLYCTK GLYR1 GMCL1 GMFB GMPR2 GNB1L GNG3 GNG5 GNG8 GNL2 GNPAT GNPTAB GOLPH3 GORASP1 GOT1 GPAM GPATCH2L GPATCH8 GPC6 GPCPD1 GPM6A GPR150 GPR20 GPR3 GPR37L1
GPR63 GPR78 GPX1 GRK1 GRK6 GSN GSS GSTA4 GSTCD GSTO2 GTF2H1 GTF3C1 GTPBP10 GTPBP3 GTPBP4 GUF1 GUK1 GYG1 H1-1 H2AC16 H3C2 H4C1 H4C5 H4C8 HAS2
HAUS2 HAUS5 HDHD2 HDLBP HECA HEMK1 HEMK2 HENMT1 HERC1 HESX1 HEXB HEXIM2 HIBADH HIC1 HIGD2B HILPDA HINT3 HIPK1 HLTF HM13 HMGB1 HMGB2 HMGN2 HMGXB3 HMOX2
HMSD HNRNPA0 HNRNPA1L2 HNRNPLL HORMAD2 HOXC10 HP1BP3 HPCAL4 HPD HPDL HPF1 HPS4 HPS5 HROB HS1BP3 HS3ST1 HSCB HSD17B11 HSD3B7 HSDL2 HSPA4L HSPA9 HSPE1 HSPE1-MOB4 HTR1B
HTR1E HTR2C IARS1 ICE2 IER2 IFNGR1 IFT20 IFT43 IFT52 IFT57 IGFBP5 IGHMBP2 IGSF9 IKZF5 IL17RD IL4I1 ILK INAVA INHA INO80C INPP5J INSYN2B INTS10 INTS12 INTS14
INTS5 INVS IPO4 IQCB1 IQGAP2 IRAG1-AS1 IRAK4 IRX4 ISCA1 ISCU ISG15 ISG20 ISL1 ISL2 ITGA5 JADE1 JAK2 JMJD4 JMJD8 JPH2 JUN JUND KANSL3 KAT5 KAT6A
KATNB1 KATNIP KAZALD1 KBTBD4 KBTBD7 KCNH1 KCNJ6 KCNQ1OT1 KCTD10 KCTD14 KCTD16 KCTD18 KCTD5 KDF1 KDM1A KDM2B KDM3B KDM5B KIAA1143 KIF11 KIF15 KIF16B KIF18A KIF18B KIF20B
KIF22 KIF5B KIF5C KIF9 KLC1 KLF10 KLF6 KLHDC7A KLHL12 KLHL18 KLHL24 KLHL3 KLHL4 KLHL7 KLK5 KNSTRN KPNB1 KRCC1 KRIT1 KRT18 KRT19 KRT8 KYAT1 LAMB2 LAP3
LAPTM4A LAPTM4B LARP1B LARP7 LARS1 LARS2 LAS1L LCA5 LDHA LDHB LDLR LEPROTL1 LETM2 LIAT1 LIG4 LINC00111 LINC00466 LINC01547 LINC02872 LMAN2 LMBRD1 LMBRD2 LMCD1 LMNA LMNB1
LMNTD2 LNX2 LOC100125556 LOC100128682 LOC100128881 LOC100129427 LOC100129662 LOC100130238 LOC100130386 LOC100130581 LOC100130950 LOC100131067 LOC100131496 LOC100132146 LOC100133991 LOC100190940 LOC100287765 LOC100288069 LOC100288428 LOC100289230 LOC100289341 LOC100293516 LOC100302401 LOC100302650 LOC100499227
LOC100505826 LOC100506083 LOC100506190 LOC100506233 LOC100506810 LOC100506994 LOC100507043 LOC100507156 LOC100507194 LOC100507240 LOC100507266 LOC100507373 LOC100507462 LOC100507466 LOC100507495 LOC100507557 LOC100507564 LOC100507588 LOC100653515 LOC148413 LOC150776 LOC254100 LOC254128 LOC283194 LOC283481
LOC284215 LOC284385 LOC284751 LOC285375 LOC286059 LOC338739 LOC386758 LOC401052 LOC401431 LOC440288 LOC554206 LOC644656 LOC645212 LOC645431 LOC645513 LOC647979 LOC652276 LOC728723 LOC728739 LOC729013 LOC729506 LOC730102 LOC730227 LOC84931 LOC93622
LPP LRATD2 LRFN2 LRR1 LRRC23 LRRC34 LRRC57 LRRC59 LRRC8A LRRC8B LRRC8E LRRIQ3 LRRN4 LSM10 LSM11 LTN1 LTO1 LTV1 LUC7L3 LUZP2 LYAR LYST LZTFL1 LZTS3 MAB21L4
MAD2L1BP MAFF MAGEE1 MAGOH MAGOHB MAK MAN1B1 MAN2C1 MAP1B MAP1LC3B2 MAP3K13 MAP7 MAP9 MAPK1IP1L MAPK8IP3 MAPRE2 MAPT MARCHF6 MARS2 MBD1 MBD4 MBTPS2 MCL1 MCM10 MCM6
MCM8 MCRS1 MCTS2 MDN1 MECR MED15 MED20 MED23 MED29 MED4 MEF2A MEIG1 MEPCE MEST METAP1D METAP2 METTL1 METTL14 METTL15 METTL4 METTL5 MFSD12 MGA MGME1 MGST3
MID2 MIDN MIEN1 MIF MINDY1 MIR1181 MIR129-2 MIR1469 MIR1538 MIR1539 MIR1908 MIR2110 MIR22HG MIR302B MIR302C MIR3913-1 MIR4453HG MIR4522 MIR4530 MIR4651 MIR4757 MIR548W MIR7-3HG MIS18BP1 MIX23
MKRN2 MKX MLF1 MMP10 MMP19 MNS1 MNT MOB1B MOK MON1A MORC3 MORN2 MOSPD3 MPLKIP MPND MPZL3 MRFAP1L1 MRM1 MRM3 MRPL13 MRPL16 MRPL17 MRPL18 MRPL21 MRPL22
MRPL3 MRPL33 MRPL34 MRPL38 MRPL39 MRPL40 MRPL44 MRPL48 MRPL55 MRPL58 MRPL9 MRPS31 MSANTD4 MSMO1 MT3 MTARC1 MTBP MTERF1 MTERF4 MTG2 MTHFR MTHFSD MTIF2 MTMR4 MTMR6
MUS81 MYB MYCBP2 MYH7B MYL6 MYOCD MYRIP N4BP1 N4BP3 NAA16 NAA25 NAA50 NACAD NADK2 NAF1 NAGK NAMPT NAPG NARS1 NARS2 NAT10 NAT14 NBN NCAPD3 NCDN
NDC80 NDRG1 NDUFA10 NDUFA13 NDUFA7 NDUFAF4 NDUFB2 NDUFS3 NDUFS5 NECAB1 NECAP2 NECTIN2 NEDD8 NEDD8-MDP1 NEFM NEK10 NELFA NELFB NEU1 NF2 NFAT5 NFYB NGF NGRN NICOL1
NINJ1 NKAP NLRX1 NME1 NME1-NME2 NME9 NMNAT1 NOAZFP NOC2L NOL10 NOL11 NOL12 NOL7 NOLC1 NOP56 NOTCH2NLA NPAT NPHP1 NPPC NR1D1 NR1H2 NR2C1 NR2E1 NR4A3 NRDC
NSA2 NSL1 NSMCE2 NSMF NSUN7 NUBPL NUDCD3 NUDT16 NUDT17 NUDT5 NUF2 NUP153 NUP160 NUP188 NUP42 NUP62 NUP85 NUP88 NUP98 NUS1 NXF1 OCEL1 OCIAD1 OCIAD2 ODC1
ODF2 ODR4 OGA OGDH OGFR OGG1 OLFM4 OLFML3 OLIG2 OLMALINC OMA1 OPA1 OPA3 ORMDL3 OSBPL7 OSR2 OTP OTUD6B OTULIN OXA1L OXCT1 P2RY1 P4HA1 P4HTM PAAF1
PABIR3 PACS2 PAF1 PAIP2 PALB2 PARD6A PARM1 PARN PARP2 PARP3 PAX6 PBLD PCBP1-AS1 PCDH18 PCGF1 PCGF3 PCID2 PCLO PCNA PCNX4 PCSK5 PCYT1A PDCD2 PDE4A PDGFRL
PDLIM3 PDLIM5 PDLIM7 PDPN PDRG1 PDX1 PECR PET117 PEX3 PFAS PFDN1 PFKFB4 PGAP2 PGAP3 PGBD4 PGK1 PGLS PGM3 PHB2 PHC3 PHOSPHO1 PHOSPHO2 PHOSPHO2-KLHL23 PI4KA PIAS2
PIBF1 PICALM PIGF PIGN PIGU PINX1 PIPOX PITPNA PJVK PKM PKN3 PLA2G12A PLAA PLEKHA8 PLEKHF2 PLEKHM3 PLK4 PLS1 PMAIP1 PNKD POFUT3 POGK POGLUT1 POLA2 POLB
POLD2 POLR1D POLR1H POLR2A POLR2B POLR3B POP4 POR PPA2 PPARD PPFIBP1 PPIG PPIL4 PPM1D PPM1K PPP1R12B PPP1R8 PPP2CA PPP2CB PPP3CC PRC1 PRDM1 PRDX6 PREB PREPL
PRICKLE2 PRKAG1 PRKCG PRKN PRKRA PROCA1 PRORP PROSER2 PRPF38B PRPF4 PRPSAP2 PRR14L PRRT3 PRXL2A PSEN1 PSMA3-AS1 PSMA5 PSMA7 PSMD11 PSMD13 PSMD14 PSMD6 PSMD9 PSMG1 PSTPIP2
PTDSS2 PTPN23 PTPN4 PTPRK PTPRU PTRH1 PUM1 PUM3 PUS7L PVR PXK PYCR2 QRSL1 QSOX1 RAB14 RAB1A RAB21 RAB25 RAB30 RAB34 RAB35 RAB36 RAB39B RAB5IF RAD1
RAD23A RAD50 RAD52 RALBP1 RANBP1 RANBP6 RAPGEF3 RBBP8NL RBM25 RBM28 RBM42 RBM6 RBM7 RBPJ RCCD1 RDH11 REM2 REXO4 RFC1 RFC2 RFX4 RGL2 RGMB RGS2 RGS5
RGS6 RHBDF1 RHOB RHOT2 RHPN1-AS1 RIF1 RIMOC1 RIOX1 RIPK2 RLIM RMRP RNASE9 RNASEH1 RNASEH1-DT RND1 RNF114 RNF123 RNF130 RNF138 RNF141 RNF144B RNF146 RNF150 RNF166 RNF182
RNF187 RNF19A RNF224 RNF26 RNF6 RNF7 RNF8 ROPN1L RPAIN RPGR RPL23 RPL24 RPL27 RPL29 RPL3 RPL35 RPL36 RPL5 RPP14 RPPH1 RPRM RPS12 RPS24 RPS27 RPS28
RPS29 RPS3A RPS6KA4 RPS6KC1 RPUSD2 RRP1 RRP15 RRP8 RSF1 RSL24D1 RSPO2 RTKN2 RTN4 RTN4IP1 RUSF1 RUVBL1 RWDD3 S100A13 S100PBP SACK1G SAFB SAFB2 SAR1B SARNP SART3
SASS6 SCAMP1 SCARNA17 SCARNA2 SCFD1 SCG2 SCG5 SCLT1 SDAD1 SDC2 SDE2 SDSL SEC23B SEC24A SECISBP2L SELENOH SELENOT SELENOV SEMA6A SENP2 SERF2-C15ORF63 SERINC1 SERINC3 SERPINB1 SERTAD4-AS1
SETD2 SETD4 SETD6 SETD7 SF3A3 SF3B1 SF3B2 SF3B4 SF3B6 SFRP4 SH3GL1 SIAH2 SIRT1 SIVA1 SIX1 SKA1 SKA2 SKIL SKP2 SLAIN2 SLC12A4 SLC13A5 SLC16A5 SLC16A6 SLC16A9
SLC20A1 SLC22A5 SLC25A27 SLC25A3 SLC25A36 SLC25A37 SLC25A40 SLC25A51 SLC29A1 SLC30A5 SLC31A1 SLC33A1 SLC35A5 SLC35D1 SLC36A1 SLC38A1 SLC38A2 SLC38A6 SLC39A13 SLC39A6 SLC39A9 SLC3A2 SLC43A1 SLC43A2 SLC46A3
SLC4A11 SLC60A2 SLC7A11 SLC9A2 SLC9A8 SLC9B1 SLC9D1 SLX4 SLX9 SMAD4 SMAGP SMARCA4 SMARCC1 SMARCC2 SMARCD2 SMCR8 SMG9 SMIM7 SMIM8 SMPD1 SMYD3 SNAP25 SNAPC5 SNCB SNHG1
SNHG12 SNHG15 SNHG5 SNHG6 SNHG7 SNORA17A SNORD114-20 SNORD47 SNORD5 SNU13 SNX19 SNX5 SOCS4 SORBS1 SOX14 SOX4 SPAG1 SPAG5 SPAG5-AS1 SPAG7 SPAG8 SPARC SPATA12 SPATA2 SPATA20
SPC24 SPEF2 SPG21 SPNS1 SPRED2 SPRTN SPRYD7 SPSB2 SRF SRRD SS18L2 SSBP1 SSR3 ST3GAL1 ST3GAL5 STAM2 STARD10 STARD9 STAT3 STK16 STK26 STK32A STK33 STK38L STK4
STMN3 STMP1 STRADA STX12 STX16 STX16-NPEPL1 STX18 STX5 STXBP3 SUGP2 SULT4A1 SUMF2 SUPT3H SVIL SVIP SVOP SYAP1 SYN1 SYNPO2 SYT2 TAB1 TAC1 TACO1 TADA1 TAF10
TAF1D TAF2 TAF4B TAF9 TAGLN TAGLN2 TAOK1 TARS1 TATDN3 TAX1BP3 TBC1D13 TBC1D14 TBC1D15 TBC1D19 TBC1D31 TBCB TBCE TBK1 TBL1X TBL2 TBL3 TBX6 TCAF1 TCAIM TCIRG1
TCTN3 TDG TDP1 TDRD7 TEAD1 TEC TEDC1 TENT5B TFCP2 TFDP2 TFE3 TFG TGFBR2 TGIF2 TGS1 THADA THAP2 THAP3 THAP5 THAP7 THAP7-AS1 THBS1 THOC1 TIGD1 TIGD7
TIMM10B TIMM17A TIMM44 TINF2 TIPARP TIPARP-AS1 TK1 TK2 TLN1 TM9SF2 TM9SF4 TMA16 TMEM101 TMEM120B TMEM121B TMEM126A TMEM127 TMEM128 TMEM135 TMEM147 TMEM167A TMEM169 TMEM175 TMEM179B TMEM184B
TMEM198 TMEM216 TMEM222 TMEM237 TMEM38B TMEM39A TMEM51 TMEM51-AS1 TMEM53 TMEM59L TMEM63C TMEM68 TMEM71 TMEM9B TMSB4X TMTC4 TMX3 TNFAIP1 TNFAIP3 TNFRSF21 TOB2 TOMM22 TOMM40L TOP1MT TOPBP1
TOR1AIP2 TPCN2 TPRG1L TPST1 TRA2B TRAF4 TRAF7 TRAPPC1 TRAPPC2B TRAPPC4 TRAPPC6B TRIB1 TRIP6 TRMT13 TRMT2A TRMT5 TRMT6 TRNAU1AP TRNT1 TRPM4 TSEN15 TSFM TSKU TSLIG3A TSLIG3B
TSPAN12 TSPYL4 TSPYL5 TSSK6 TTC1 TTC21A TTC32 TTC39A TTC4 TTLL1 TTLL5 TTPAL TUBB2A TUBB2B TUBB3 TUBG2 TUBGCP6 TUT1 TVP23B TWSG1 TXNDC11 TXNL1 TYSND1 TYW5 U2AF1
UAP1 UBA2 UBALD1 UBAP1 UBB UBC UBE2A UBE2B UBE2D3 UBE2D4 UBE2H UBE2K UBE2S UBL5 UBL7 UBQLN1 UBXN4 UCHL1 UCHL5 UEVLD UGDH UGGT1 UGGT2 ULBP1 ULBP2
ULK2 UNC119B UNC50 UPK1B UPP1 UQCC6 UQCRC1 UQCRQ URGCP USB1 USP2 USP21 USP3 USP30 USP35 USP36 USPL1 UTP14A UTP20 VAMP2 VAMP4 VANGL2 VDAC3 VGLL3 VHL
VPS13B VPS26C VPS28 VPS33A VPS35L VPS36 VPS37B VPS37D VPS51 VRK3 VSNL1 VTRNA1-1 VWA5A VWA8 WAPL WASHC5 WBP4 WDHD1 WDR31 WDR4 WDR41 WDR43 WDR54 WDR59 WDR75
WDR82 WFDC3 WIF1 WIPI2 WRAP53 WRNIP1 WSB1 WSCD2 WWC2-AS2 WWOX WWTR1-AS1 XPA XPO1 XPOT XRCC2 XRCC4 XRCC6 XRN1 XRN2 YAP1 YIF1A YIPF5 YPEL4 YTHDC1 YTHDC2
YTHDF2 YWHAE YWHAH YWHAH-AS1 YWHAZ ZBED3 ZBTB11 ZBTB4 ZBTB49 ZC3H14 ZC3H3 ZC3HC1 ZCCHC9 ZCWPW1 ZDHHC7 ZDHHC9 ZER1 ZFAND2B ZFHX2 ZFPL1 ZFTA ZFYVE27 ZGRF1 ZKSCAN1 ZMAT3
ZMAT4 ZMPSTE24 ZMYM5 ZNF101 ZNF121 ZNF138 ZNF142 ZNF143 ZNF146 ZNF174 ZNF182 ZNF184 ZNF200 ZNF204P ZNF212 ZNF227 ZNF24 ZNF25 ZNF251 ZNF266 ZNF271P ZNF292 ZNF32 ZNF324 ZNF329
ZNF335 ZNF337 ZNF341 ZNF391 ZNF410 ZNF416 ZNF438 ZNF442 ZNF444 ZNF490 ZNF507 ZNF530 ZNF543 ZNF547 ZNF548 ZNF561 ZNF571 ZNF576 ZNF582 ZNF593 ZNF594 ZNF625 ZNF625-ZNF20 ZNF641 ZNF669
ZNF678 ZNF682 ZNF687 ZNF695 ZNF697 ZNF706 ZNF708 ZNF711 ZNF714 ZNF75A ZNF76 ZNF763 ZNF791 ZNF830 ZNF837 ZNF844 ZNF846 ZNF878 ZNHIT2 ZSCAN21 ZSCAN30 ZSCAN31 ZSCAN32 ZSWIM2 ZSWIM7
